Organism: Mus musculus
Source: miEAA, miRWalk Pathways mature

microRNAs (41):
mmu-let-7b-5p, mmu-miR-101a-3p, mmu-miR-103-3p, mmu-miR-122-5p, mmu-miR-124-3p, mmu-miR-125b-5p, mmu-mir-132, mmu-miR-132-3p, mmu-miR-134-5p, mmu-miR-140-5p, mmu-miR-142a-3p, mmu-miR-15a-5p, mmu-miR-16-5p, mmu-miR-17-5p, mmu-miR-181a-5p, mmu-miR-19b-3p, mmu-miR-1a-3p, mmu-miR-216a-5p, mmu-miR-219a-5p, mmu-miR-223-3p, mmu-miR-23b-3p, mmu-miR-24-3p, mmu-miR-26a-5p, mmu-miR-298-5p, mmu-miR-301b-3p,
mmu-miR-30e-5p, mmu-miR-324-3p, mmu-miR-340-5p, mmu-miR-34a-5p, mmu-miR-351-5p, mmu-miR-362-5p, mmu-miR-425-5p, mmu-miR-433-3p, mmu-miR-466l-3p, mmu-mir-483, mmu-miR-503-5p, mmu-miR-696, mmu-miR-7b-5p, mmu-miR-9-5p, mmu-miR-93-5p, mmu-miR-96-5p

microRNA set: WP1266 SIDS Susceptibility Pathways
